regulation of DNA-templated DNA replication initiation (GO:0030174)
Homo sapiens, miEAA, GO Annotations indirect mature

microRNAs (256):
hsa-let-7a-2-3p, hsa-let-7b-5p, hsa-let-7g-3p, hsa-miR-1-3p, hsa-miR-103a-3p, hsa-miR-106a-3p, hsa-miR-106b-5p, hsa-miR-107, hsa-miR-1180-3p, hsa-miR-1206, hsa-miR-1207-5p, hsa-miR-122-5p, hsa-miR-1226-3p, hsa-miR-1228-3p, hsa-miR-124-3p, hsa-miR-1251-5p, hsa-miR-1255a, hsa-miR-1255b-5p, hsa-miR-1260b, hsa-miR-1271-3p, hsa-miR-1273h-5p, hsa-miR-128-3p, hsa-miR-1281, hsa-miR-1285-5p, hsa-miR-129-5p,
hsa-miR-1296-5p, hsa-miR-1301-5p, hsa-miR-1304-3p, hsa-miR-132-3p, hsa-miR-1343-3p, hsa-miR-137-3p, hsa-miR-142-3p, hsa-miR-143-3p, hsa-miR-143-5p, hsa-miR-145-5p, hsa-miR-147a, hsa-miR-147b-3p, hsa-miR-183-5p, hsa-miR-185-5p, hsa-miR-186-5p, hsa-miR-18a-5p, hsa-miR-1910-3p, hsa-miR-1914-5p, hsa-miR-192-5p, hsa-miR-193b-3p, hsa-miR-197-3p, hsa-miR-1976, hsa-miR-20a-5p, hsa-miR-210-3p, hsa-miR-2110,
hsa-miR-2114-3p, hsa-miR-212-3p, hsa-miR-215-3p, hsa-miR-215-5p, hsa-miR-216a-3p, hsa-miR-216b-5p, hsa-miR-222-3p, hsa-miR-2276-3p, hsa-miR-23a-5p, hsa-miR-23b-5p, hsa-miR-24-3p, hsa-miR-2467-3p, hsa-miR-2681-3p, hsa-miR-26b-5p, hsa-miR-302a-3p, hsa-miR-302b-3p, hsa-miR-302c-3p, hsa-miR-302d-3p, hsa-miR-302e, hsa-miR-30b-3p, hsa-miR-30c-1-3p, hsa-miR-30c-2-3p, hsa-miR-31-3p, hsa-miR-31-5p, hsa-miR-3133,
hsa-miR-3135b, hsa-miR-3153, hsa-miR-3177-5p, hsa-miR-3184-5p, hsa-miR-3192-5p, hsa-miR-3197, hsa-miR-32-5p, hsa-miR-320a-3p, hsa-miR-324-3p, hsa-miR-324-5p, hsa-miR-325, hsa-miR-34a-5p, hsa-miR-3613-3p, hsa-miR-3614-5p, hsa-miR-3652, hsa-miR-3664-5p, hsa-miR-3672, hsa-miR-3675-3p, hsa-miR-3681-3p, hsa-miR-3681-5p, hsa-miR-3689a-3p, hsa-miR-3689b-3p, hsa-miR-3689c, hsa-miR-3689d, hsa-miR-371a-5p,
hsa-miR-371b-5p, hsa-miR-372-3p, hsa-miR-372-5p, hsa-miR-373-3p, hsa-miR-373-5p, hsa-miR-377-3p, hsa-miR-377-5p, hsa-miR-3926, hsa-miR-3944-5p, hsa-miR-421, hsa-miR-423-3p, hsa-miR-423-5p, hsa-miR-4257, hsa-miR-4268, hsa-miR-4271, hsa-miR-4279, hsa-miR-4280, hsa-miR-4282, hsa-miR-4283, hsa-miR-4284, hsa-miR-4306, hsa-miR-4430, hsa-miR-4476, hsa-miR-4485-5p, hsa-miR-4493,
hsa-miR-449a, hsa-miR-449b-5p, hsa-miR-4511, hsa-miR-4514, hsa-miR-4524a-3p, hsa-miR-4638-5p, hsa-miR-4639-3p, hsa-miR-4642, hsa-miR-4649-5p, hsa-miR-4667-5p, hsa-miR-4684-3p, hsa-miR-4692, hsa-miR-4700-5p, hsa-miR-4709-5p, hsa-miR-4719, hsa-miR-4722-3p, hsa-miR-4722-5p, hsa-miR-4725-3p, hsa-miR-4731-5p, hsa-miR-4736, hsa-miR-4753-5p, hsa-miR-4756-3p, hsa-miR-4763-3p, hsa-miR-4766-3p, hsa-miR-4770,
hsa-miR-4779, hsa-miR-4797-5p, hsa-miR-484, hsa-miR-500a-5p, hsa-miR-500b-3p, hsa-miR-501-3p, hsa-miR-503-5p, hsa-miR-504-3p, hsa-miR-511-5p, hsa-miR-513c-5p, hsa-miR-514b-5p, hsa-miR-517-5p, hsa-miR-5197-5p, hsa-miR-519a-3p, hsa-miR-519b-3p, hsa-miR-519c-3p, hsa-miR-520a-3p, hsa-miR-520b-3p, hsa-miR-520c-3p, hsa-miR-520d-3p, hsa-miR-520e-3p, hsa-miR-520g-3p, hsa-miR-520h, hsa-miR-539-5p, hsa-miR-545-5p,
hsa-miR-548aj-5p, hsa-miR-548an, hsa-miR-548c-3p, hsa-miR-548f-5p, hsa-miR-548g-5p, hsa-miR-548p, hsa-miR-548x-5p, hsa-miR-550a-3-5p, hsa-miR-550a-5p, hsa-miR-550b-2-5p, hsa-miR-5571-3p, hsa-miR-5571-5p, hsa-miR-5582-5p, hsa-miR-5590-5p, hsa-miR-562, hsa-miR-5693, hsa-miR-5698, hsa-miR-583, hsa-miR-6085, hsa-miR-6086, hsa-miR-6088, hsa-miR-615-3p, hsa-miR-616-5p, hsa-miR-633, hsa-miR-6499-3p,
hsa-miR-6500-3p, hsa-miR-6502-5p, hsa-miR-6511a-5p, hsa-miR-660-3p, hsa-miR-6727-3p, hsa-miR-6729-5p, hsa-miR-6731-5p, hsa-miR-6733-5p, hsa-miR-6736-3p, hsa-miR-6739-5p, hsa-miR-6741-3p, hsa-miR-6742-3p, hsa-miR-6747-3p, hsa-miR-6765-5p, hsa-miR-6773-3p, hsa-miR-6778-3p, hsa-miR-6779-5p, hsa-miR-6780a-5p, hsa-miR-6780b-5p, hsa-miR-6783-3p, hsa-miR-6787-3p, hsa-miR-6788-5p, hsa-miR-6791-3p, hsa-miR-6794-3p, hsa-miR-6813-5p,
hsa-miR-6820-5p, hsa-miR-6822-3p, hsa-miR-6823-3p, hsa-miR-6829-3p, hsa-miR-6830-3p, hsa-miR-6836-3p, hsa-miR-6849-5p, hsa-miR-6851-5p, hsa-miR-6852-5p, hsa-miR-6853-5p, hsa-miR-6864-3p, hsa-miR-6871-5p, hsa-miR-6876-5p, hsa-miR-6878-5p, hsa-miR-6879-3p, hsa-miR-6890-3p, hsa-miR-7150, hsa-miR-7847-3p, hsa-miR-7851-3p, hsa-miR-8055, hsa-miR-8085, hsa-miR-8089, hsa-miR-885-3p, hsa-miR-885-5p, hsa-miR-92a-3p,
hsa-miR-92b-3p, hsa-miR-93-3p, hsa-miR-93-5p, hsa-miR-939-3p, hsa-miR-96-3p, hsa-miR-99b-5p
